Compound: WAY-274439
Species: Homo sapiens
Database: Probes & Drugs

Targets (7):
- RORC (RAR related orphan receptor C): biochemical pActivity 4.9
- PKM (pyruvate kinase M1/2): biochemical pActivity 4.95
- SMN1 (survival of motor neuron 1, telomeric): biochemical pActivity 4.95
- TP53 (tumor protein p53): biochemical pActivity 4.9
- NPC1 (NPC intracellular cholesterol transporter 1): biochemical pActivity 5.25
- LMNA (lamin A/C): biochemical pActivity 4.9
- RAB9A (RAB9A, member RAS oncogene family): biochemical pActivity 5.25
